cellular respiration
Pseudomonas aeruginosa PAO1, Gene Ontology annotations

The enzymatic release of energy from inorganic and organic compounds (especially carbohydrates and fats) which either requires oxygen (aerobic respiration) or does not (anaerobic respiration).

Identifier: GO:0045333
Synonyms: oxidative metabolic process; oxidative metabolism
Parent terms: is a energy derivation by oxidation of organic compounds
Child terms with annotated genes: aerobic respiration (64); anaerobic respiration (13); respiratory electron transport chain (42)
Aspect: biological process
Evidence codes: IBA biological aspect of ancestor; IEA electronic annotation

Genes annotated directly (1):
- nuoF (NADH dehydrogenase I subunit F): involved in, IBA

Genes annotated directly: involved in, IEA (8):
- PA4767 (hypothetical protein)
- fdnG (formate dehydrogenase-O major subunit)
- fdnH (nitrate-inducible formate dehydrogenase subunit beta)
- PA3534 (oxidoreductase)
- PA2714 (molybdopterin oxidoreductase)
- fdnI (nitrate-inducible formate dehydrogenase subunit gamma)
- napA (nitrate reductase catalytic subunit)
- PA1779 (assimilatory nitrate reductase)

Further genes annotated to more specific terms (86):
- sucD (succinyl-CoA ligase subunit alpha)
- PA1056 (monovalent cation/H+ antiporter subunit D)
- acnA (aconitate hydratase)
- cioA (cyanide insensitive terminal oxidase)
- sdhB (succinate dehydrogenase iron-sulfur subunit)
- PA4430 (cytochrome b)
- PA2953 (electron transfer flavoprotein-ubiquinone oxidoreductase)
- nuoI (NADH-quinone oxidoreductase subunit I)
- narG (respiratory nitrate reductase subunit alpha)
- coxA (cytochrome C oxidase subunit I)
- PA4140 (hypothetical protein)
- mqoB (malate:quinone oxidoreductase)
- nuoH (NADH-quinone oxidoreductase subunit H)
- PA3575 (hypothetical protein)
- fda (fructose-1,6-bisphosphate aldolase)
- nuoE (NADH-quinone oxidoreductase subunit E)
- napC (cytochrome C protein NapC)
- nuoK (NADH-quinone oxidoreductase subunit K)
- aceF (dihydrolipoamide acetyltransferase)
- PA1416 (hypothetical protein)
- PA4133 (cbb3-type cytochrome C oxidase subunit I)
- coIII (cytochrome C oxidase subunit III)
- aspA (aspartate ammonia-lyase)
- idh (isocitrate dehydrogenase)
- sdhD (succinate dehydrogenase subunit D)
- cyoB (cytochrome o ubiquinol oxidase subunit I)
- ccoN1 (cbb3-type cytochrome C oxidase subunit I)
- cyoD (cytochrome o ubiquinol oxidase subunit IV)
- norB (nitric oxide reductase subunit B)
- PA1856 (cbb3-type cytochrome C oxidase subunit I)
- narI (respiratory nitrate reductase subunit gamma)
- ppc (phosphoenolpyruvate carboxylase)
- sucB (2-oxoglutarate dehydrogenase complex dihydrolipoyllysine-residue succinyltransferase)
- PA0521 (cytochrome C oxidase subunit)
- gap
- aceK (bifunctional isocitrate dehydrogenase kinase/phosphatase)
- PA0422 (hypothetical protein)
- nuoG (NADH-quinone oxidoreductase subunit G)
- icd (isocitrate dehydrogenase)
- pgm (2,3-bisphosphoglycerate-independent phosphoglycerate mutase)
- napB (cytochrome C protein NapB)
- cioB (cyanide insensitive terminal oxidase)
- PA0317 (hypothetical protein)
- sucC (succinyl-CoA ligase subunit beta)
- nqrE (Na(+)-translocating NADH-quinone reductase subunit E)
- acnB (aconitate hydratase B)
- gltA (citrate synthase)
- pykF (pyruvate kinase)
- nuoD (NADH:-quinone oxidoreductase subunit C/D)
- narH (respiratory nitrate reductase subunit beta)
- ccpA
- PA0794 (aconitate hydratase)
- nuoM (NADH-quinone oxidoreductase subunit M)
- nuoL (NADH-quinone oxidoreductase subunit L)
- PA2298 (oxidoreductase)
- fumC2 (fumarate hydratase)
- mqoA (malate:quinone oxidoreductase)
- ccoP1 (cytochrome C oxidase cbb3-type subunit CcoP)
- lldD (L-lactate dehydrogenase)
- nuoB (NADH-quinone oxidoreductase subunit B)
- cyoC (cytochrome o ubiquinol oxidase subunit III)
- lldA (L-lactate dehydrogenase)
- glk (glucokinase)
- ubiE (ubiquinone/menaquinone biosynthesis methyltransferase)
- nuoN (NADH-quinone oxidoreductase subunit N)
- sucA (2-oxoglutarate dehydrogenase subunit E1)
- nqrB (Na(+)-translocating NADH-quinone reductase subunit B)
- ccoP2 (cytochrome C oxidase cbb3-type subunit CcoP)
- eno (enolase)
- PA4883 (hypothetical protein)
- sdhC (succinate dehydrogenase subunit C)
- PA4150 (dehydrogenase E1 component)
- prpC (methylcitrate synthase)
- cyoA (cytochrome o ubiquinol oxidase subunit II)
- PA0918 (cytochrome b561)
- pykA (pyruvate kinase)
- tpiA (triosephosphate isomerase)
- pgk (phosphoglycerate kinase)
- coxB (cytochrome C oxidase subunit II)
- PA3417 (pyruvate dehydrogenase E1 component subunit alpha)
- ccoN2 (cbb3-type cytochrome C oxidase subunit I)
- pgi (glucose-6-phosphate isomerase)
- PA0510 (uroporphyrin-III C-methyltransferase)
- fumC1 (fumarate hydratase)
- sdhA (succinate dehydrogenase flavoprotein subunit)
- PA2936 (hypothetical protein)
